Organism: Rattus norvegicus
Source: Rat Genome Database disease ontology annotations
Evidence codes: ISO sequence orthology

Genes annotated directly (4):
- Snrpd3 (small nuclear ribonucleoprotein D3 polypeptide): severity, ISO PMID:20165692
- Bcl2 (BCL2, apoptosis regulator): ISO from CTD PMID:16450387
- Csf3 (colony stimulating factor 3): ISO from CTD PMID:7543699
- Tnf (tumor necrosis factor): ISO from CTD PMID:16767912

Further genes annotated to more specific terms (197):
Vhl, Kras, Inhba, Kat6b, Ptk2, Pik3r1, Mmp2, Foxo1, Trit1, Epas1, Setd2, Ctnnb1, Esr1, Cxcr4, Zdbf2, Hey1, Mki67, Acvr1, Smo, Arid1a, Pdgfrb, Fbxw7, Eif2ak4, Bak1, Cav1,
Sdhb, Pik3ca, Csnk2b, Kmt2a, Slc22a18, Faslg, Bcor, Serpine1, Gnas, Msh6, Myod1, Satb2, Raf1, Gper1, Ndrg1, Col4a5, Fgd1, Col4a2, Ptpn11, Cbl, Tgfbr1, Slc18a1, Tsc2, Hmga1, Apc,
Nf1, Egfr, Pdgfra, Ada, Bub1b, Pax3, Pdgfb, Cdkn2a, Wnt5b, Flt4, Fzd2, Wwtr1, Asxl2, Tsc1, Xrcc1, Kdr, Mmp21, Smad3, Braf, Tnrc6b, Col4a1, Xrn2, Ctcf, Chek2, Nab2,
Pdgfa, Pax7, Nras, Mir222, Ezh2, Pomc, Stat6, Npc1, Creb1, Dapk1, H3f3b, Med12, Irs1, Recql4, Igf2, Hnf1b, Gna11, Lrp1b, Brf1, Plag1, Rest, Hif1a, Amhr2, Ep300, Mtap,
Timm10, Rras2, Brd4, Fgfr1, Slc17a5, Pten, Ccn1, Bcl2l1, Dicer1, Antxr2, Hmga2, Comt, Nuak1, Ehmt1, Tert, Ar, Ptprs, Ptgs2, Fgf7, Ccn2, Notch4, Bet1l, Fancm, Bax, Lnpep,
Pcp4, Alk, Vegfa, Col4a6, Pms2, Angpt2, Flt1, Ogt, Ptma, Dll4, Tp53, Map3k3, Nos3, Map2k1, Men1, Ptch1, Gstm5l, Parp1, Rbm10, Yap1, Myc, Hnrnpm, Brd7, Ppargc1a, Notch3,
Fat4, Klrk1, Bap1, Mmp3, Wnt7a, Sdhc, Tp73, Brca2, Cnr1, Cad, Ntm, Rad21, Smarca4, Sdha, Notch1, Bmp2, Cftr, Kit, Fgf1, Ccng1, Pcna, Fgf2, H3f3a, Kif1a, Ptger3,
Sufu, Dmd, Cdc73, Fh, Usp18, Sfrp1, Fgfr4, Mtor, Kmt5a, Ccnd1, Igfbp6, Kat6a, Col6a3, Mfhas1, Myh9, Antxr1, Spred1, Slc2a1, Cd44, Aspscr1, Grm1, Kif5c

Disease: Soft Tissue Neoplasms
Neoplasms of whatever cell type or origin, occurring in the extraskeletal connective tissue framework of the body including the organs of locomotion and their various component structures, such as nerves, blood vessels, lymphatics, etc.
Identifier: DOID:9007429
Synonyms: Soft Tissue Neoplasm
Parent terms: is a Connective and Soft Tissue Neoplasms
Child terms with annotated genes: Vascular Neoplasms (1); Muscle Tissue Neoplasms (200)
